regulation of granulocyte chemotaxis (GO:0071622)
Mus musculus, miEAA, GO Annotations indirect mature

microRNAs (13):
mmu-miR-223-3p, mmu-miR-290a-5p, mmu-miR-292a-5p, mmu-miR-297a-5p, mmu-miR-297b-5p, mmu-miR-297c-5p, mmu-miR-425-5p, mmu-miR-466d-5p, mmu-miR-466i-5p, mmu-miR-466k, mmu-miR-466l-5p, mmu-miR-542-3p, mmu-miR-758-3p
